Disease: Krabbe disease
Species: Xenopus laevis
Database: Alliance of Genome Resources disease annotations
Description: An autosomal recessive metabolic disorder caused by a deficiency of GALACTOSYLCERAMIDASE leading to intralysosomal accumulation of galactolipids such as GALACTOSYLCERAMIDES and PSYCHOSINE. It is characterized by demyelination associated with large multinucleated globoid cells, predominantly involving the white matter of the central nervous system. The loss of MYELIN disrupts normal conduction of nerve impulses.
Identifier: DOID:10587
Synonyms: beta galactocerebrosidase deficiency; classic globoid cell leukodystrophy; Diffuse Globoid Body Sclerosis; Early Onset Globoid Cell Leukodystrophy; galactocerebrosidase deficiencies; Galactocerebrosidase Deficiency
Parent terms: is a sphingolipidosis; is a Hereditary Central Nervous System Demyelinating Diseases
Evidence codes: IEA electronic annotation

Associated genes (3):
- galc.L (galactosylceramidase L homeolog): implicated via orthology, IEA based on GALC (Hsa)
- psap.L (prosaposin (variant Gaucher disease and variant metachromatic leukodystrophy) L homeolog): implicated via orthology, IEA based on PSAP (Hsa)
- psap.S (prosaposin (variant Gaucher disease and variant metachromatic leukodystrophy) S homeolog): implicated via orthology, IEA based on PSAP (Hsa)
